Compounds and their targets, Probes & Drugs
Organism: Homo sapiens

PD189334: SCN9A (biochemical pActivity 7.47; cellular pActivity 7.47)
PD191229: SCN9A (biochemical pActivity 7.48)
PD191440: SCN9A (biochemical pActivity 7.48)
PD191685: SCN9A (biochemical pActivity 7.48; cellular pActivity 7.48)
PD192018: SCN9A (biochemical pActivity 7.48; cellular pActivity 7.48)
PD189342: SCN9A (biochemical pActivity 7.49)
PD190695: SCN9A (biochemical pActivity 7.49)
PD191331: SCN9A (biochemical pActivity 7.49)
PD189644: SCN9A (biochemical pActivity 7.49); CACNA1C (cellular pActivity 5.76)
PD190090: SCN9A (biochemical pActivity 7.4; cellular pActivity 7.4)
PD190099: SCN9A (biochemical pActivity 7.4; cellular pActivity 7.4)
PD191861: SCN9A (biochemical pActivity 7.4; cellular pActivity 7.4)
PD192094: SCN9A (biochemical pActivity 7.4; cellular pActivity 7.4)
PD192145: SCN9A (biochemical pActivity 7.4; cellular pActivity 7.4)
PD192183: SCN9A (biochemical pActivity 7.4; cellular pActivity 7.4)
PD192288: SCN9A (biochemical pActivity 7.4; cellular pActivity 7.4)
PD189655: SCN9A (biochemical pActivity 7.51)
PD190823: SCN9A (biochemical pActivity 7.51)
PD190964: SCN9A (biochemical pActivity 7.51)
PD191093: SCN9A (biochemical pActivity 7.51)
PD191330: SCN9A (biochemical pActivity 7.51)
PD189695: SCN9A (biochemical pActivity 7.52)
PD190821: SCN9A (biochemical pActivity 7.52)
PD190926: SCN9A (biochemical pActivity 7.52)
PD190972: SCN9A (biochemical pActivity 7.52)
PD191099: SCN9A (biochemical pActivity 7.52)
PD191328: SCN9A (biochemical pActivity 7.52)
PD191442: SCN9A (biochemical pActivity 7.52)
PD191443: SCN9A (biochemical pActivity 7.52)
PD190312: SCN9A (biochemical pActivity 7.52); SCN5A (biochemical pActivity 7.4); KCNH2 (biochemical pActivity 6.52)
PD129163: SCN9A (biochemical pActivity 7.52; cellular pActivity 7.52)
PD189227: SCN9A (biochemical pActivity 7.52; cellular pActivity 7.52)
PD190087: SCN9A (biochemical pActivity 7.52; cellular pActivity 7.52)
PD191627: SCN9A (biochemical pActivity 7.52; cellular pActivity 7.52)
PD192388: SCN9A (biochemical pActivity 7.52; cellular pActivity 7.52)
PD189914: SCN9A (biochemical pActivity 7.52; cellular pActivity 7.52); CYP3A4 (biochemical pActivity 5.98); CYP2C9 (biochemical pActivity 6.74)
PD190531: SCN9A (biochemical pActivity 7.52; cellular pActivity 7.59)
PD190794: SCN9A (biochemical pActivity 7.52; cellular pActivity 8.1)
PD189922: SCN9A (biochemical pActivity 7.54)
PD190041: SCN9A (biochemical pActivity 7.54)
